amylo-alpha-1,6-glucosidase activity
Bos taurus, Gene Ontology annotations

Catalysis of the hydrolysis of (1->6)-alpha-D-glucosidic branch linkages in glycogen phosphorylase limit dextrin. Limit dextrin is the highly branched core that remains after exhaustive treatment of glycogen with glycogen phosphorylase. It is formed because these enzymes cannot hydrolyze the (1->6) glycosidic linkages present.

Identifier: GO:0004135
Synonyms: amylo-1,6-glucosidase activity
Parent terms: is a alpha-glucosidase activity
Aspect: molecular function
Evidence codes: IBA biological aspect of ancestor; IEA electronic annotation

Genes annotated directly (1):
- AGL (amylo-alpha-1, 6-glucosidase, 4-alpha-glucanotransferase): enables, IEA; IBA
